Mllt3 (myeloid/lymphoid or mixed-lineage leukemia; translocated to, 3)
Mus musculus, TFLink, small- and large-scale evidence

Targets (846):
Synj1, Lrrc25, Cep57, H2bc12, Gusb, Tal1, Rpl24, Rmi1, Pcna, Hoxb7, Tex14, Hdgf, Rpl3, Nfkbil1, Hyou1, Ccni, Bms1, Rps9, Snrpa, Zeb2, Crebzf, Nkiras1, Rpl10a, Dennd2d, Hist1h2ap,
Midn, Rps15a, Anp32e, Klhl35, Mrpl12, Rasgrp3, Zmiz1, Pbld1, Dennd6b, Socs1, Septin11, Dcakd, Adnp, Rcc2, H2ac13, Opa3, Kmt2d, H2bc4, Dusp1, Cnot7, Zdhhc6, Chd2, Glra1, Atrn, Ogt,
Cyth4, Tor1aip2, Apbb1ip, Tcof1, Zbtb11, Ddx21, Dcp1a, Ifi207, Ighmbp2, Fam53a, Wdfy3, Ifit3b, Usp18, Tet2, Ssrp1, Akap13, Tmem129, Ppp1r15a, Rpl28, Rbpms, Stt3b, Rab13, Ndufc2, Scd2, Parp12,
Uba52, Psmg3, Slfn2, Mapkapk5, Flcn, Polr1h, Tor3a, Flot1, Trappc4, Adrm1, Ppid, Nsun3, Icam1, Luc7l, Dus2, Sh3tc1, Slc4a1ap, Kmt2e, Stx18, Tnpo1, Iqcg, Ptpn21, H2bc22, Abhd12, Ppp2r1a,
Rps12, Rhbdd3, Xaf1, Rpl31, Prkacb, Alkbh1, Srsf2, Tdrd3, Zcchc2, Zbed4, B4galt7, Mphosph10, H2bc21, Kntc1, Rps5, B3gnt2, Arhgef2, Nipa2, Skil, Gstcd, Gnb1, Cap1, Znfx1, Cpd, Slfn3,
Dpp9, Tmed2, Trmt112, Zzz3, Ptma, Med22, Hmgb2, Prkcd, Slc15a4, Stambpl1, Cyb5r4, Pdgfb, Mtg1, Rps4x, Htra2, Cybb, Inpp5d, Smox, Ctnnb1, H2bc18, Sirpa, Atp5f1c, Asxl1, Smim30, Cct5,
Usp1, Yy2, Tmem68, Fbxo11, 9530068E07Rik, Klf7, Atpsckmt, Ufd1, Gsk3b, 2410002F23Rik, Manf, Irf2, Pura, Dab2, Cdt1, Trmt13, Nabp1, Mex3c, Dusp4, Psmb3, Rpl37a, Alcam, Susd6, Mcee, Ggact,
Comtd1, Edc4, Creb1, Taf1b, Ints12, Ppia, Zc3h15, Fbxo48, Tbrg4, Mdc1, Cnpy3, P4hb, Dhrs3, Calm3, Pcbp1, Coro1a, Ubap2l, Fmc1, Vti1a, Gng5, Mplkip, Gabpb1, H2ac7, Wnk1, Eif2d,
Lnpep, Prpf38b, Gm20715, Hnrnpa3, Cd47, Trex1, Mgme1, Pik3r5, Arid1a, Rps14, Trmo, Fam227b, Socs2, Noc2l, Rpl27, Stx16, Tent4a, Zc3h4, Prpf8, Fndc3a, Apobec1, Mthfs, Snx12, Asph, Ddx24,
Ythdc1, Eif5, Spata1, Rab32, Akr1a1, Brpf1, P4ha1, Hnrnph1, Ipo7, Tnfaip2, Hcst, Lamtor2, Aup1, Tcf12, Sdhaf2, Mov10, Ints5, Tpt1, Swt1, Poldip3, Uchl5, Zfp62, Oas1a, Eif4a2, Lif,
Thumpd3, Mtif2, Rpl30, Vipas39, Zc3h10, Cldn12, Zfp335, Hax1, Stom, Bcl2a1a, Vars1, Pxk, Ttc39d, Lactb2, Tgs1, Chtop, Gtf3c6, Blvra, Birc2, H3c1, Lpcat4, Lrrc41, Prkag2, Ell2, Calm2,
Dnajb4, Txnip, Grcc10, Ubqln4, Atf3, H1f4, Rsad2, Hexim2, Rpl9, Zfp263, Slc35b2, Top3a, Peds1, Haus8, Nlrp3, Brd2, Galk2, Mrpl21, Nsd3, Prdx5, Taf6l, Zfc3h1, Edem1, Prpf19, Parvg,
Fem1c, Arhgef1, Smim14, Eapp, Mapk6, Zfp142, Tgfb1, Trmt1l, Eif2b4, Ttc41, Usp3, Actg1, Vdac2, Csf1r, Crlf3, Msh5, Elp2, Hspe1, Ino80b, Rrp8, Chordc1, Lilrb4a, H2-K1, Tfdp1, Strbp,
Pigl, Eif4a1, Etf1, Lilrb4b, Tmed7, Polr3c, Zmynd15, Septin10, Ubac2, Vgf, Fam53c, Mapkapk2, Rpl35a, Srsf7, Gpatch4, Sik3, Eif4e2, H2ac15, Eno1, Rpl12, Fam76b, Ndufaf3, Zfhx4, Kmt2a, Lrsam1,
Nadk, Krr1, Gm7008, Gapdh, Rps23, Gorasp2, Tm2d2, Myl12b, Sugct, Zfp710, Pkn3, Dcaf10, Atp2a2, Trip12, Rps2, Tor1aip1, Lrrc8d, Exosc4, Rps21, Zbtb7a, Eif5a, Sp140l2, Zfp617, Gm26938, Tpm1,
Atp6v1g2, Fra10ac1, Cdk6, Eef1a1, Atp6v1d, Sh3bp2, Pid1, Ro60, Rbbp6, Pcdh7, Cdk12, Eef1g, H2-T24, Prdx1, Zup1, Lrrc40, Tbpl1, Gabarap, Trib1, Aaas, Ccnl1, Hoxd4, H2ac6, Clic4, Nelfa,
Naa15, Lamtor1, Trmt10c, Krcc1, Sh2b3, Elk4, Ccnl2, Rpl7a, Baz2b, Hint1, D16Ertd472e, Nme1, Mbnl1, H2bc14, Isca2, Rsrp1, Tob2, Golga3, Ing2, Themis2, Ccl2, 4930524J08Rik, Ccl9, Cxcl16, Mrps18c,
Sf3a2, Armc8, Rps10, Ndufs1, Usp34, Ptgs2, Rpl15, B4galnt1, Adam17, Dr1, Nvl, Syncrip, Nmrk1, Rpl18, Kbtbd2, Syvn1, Mtf2, Psmd3, Ythdf3, Tcerg1, Lrrfip1, Zfp407, Mrpl1, Rapgef2, Atg9b,
Nfat5, Pfn1, Parp10, Dglucy, Son, Supt7l, Sinhcaf, Tlcd2, Cx3cr1, Ddx39b, E2f3, Ppm1h, Tnni2, Rps29, Zfp994, Rps19, Cltc, Parp14, Gm20390, Ppp4r3b, Resf1, Slc25a28, Bcl6, Zfas1, Lrp6,
Foxp1, Rpl35, Peli1, Canx, Maml3, Zfp106, Cct8, Calu, Mtdh, Tsc1, Ewsr1, Ythdf2, Slc20a1, Polr2a, Pigq, Aebp2, Pten, Il27, Morf4l2, Tomt, Abr, Thap2, Rps27a, Man1a2, Zfp568,
Pex3, Sec22b, Kin, Gramd1a, Mttp, Scrt1, Phf11, Gm9903, Gtf2a1, Rplp2, Kpna2, Bcs1l, Zc3h12c, Pnrc2, Ilk, Taf4, Tefm, Ttc14, Bcl2a1d, Arsg, Fubp1, Ftl1, Isg15, Myo10, Cox7c,
Kpnb1, Oxsm, Ap5b1, Jarid2, Rab30, Pgghg, Atxn7, Fau, Mrps21, Shisa5, Ikbke, Rsrc2, Ube3a, Ncbp3, Insr, Isy1, Styxl1, Mthfsl, Trp53rka, Cab39, Ccnt1, Pigv, Il1b, Aurka, Tmem222,
Dusp16, Rpl13, Ccdc77, Snx17, Rbpj, Hnrnpk, Laptm5, Sfpq, Oas1c, Dock10, Id3, Siglec1, Zc3h12a, Flna, Usp53, Scnn1a, Slc1a5, Xbp1, Rpl5, Zfp36l2, Helz2, Gart, Arl14ep, Cfap298, Irf5,
Nup58, Rbm39, Phc2, Plekha2, Eif1, Tma16, Eif2a, Fgfr2, Taf15, Evi2a, H2ac8, Gtf2b, Timm23, Rps27, Cacng2, Hsp90ab1, Ccnd1, Slc6a12, Sdf4, S100a6, Sh3bp5, Ywhae, H2ac22, Cep95, Spink5,
Sgms1, Fgr, Alyref2, Rpl36a, Fth1, Kdm5a, Med13, Mrpl49, Rpl10, Hnrnpu, Ift80, Dpp8, Rigi, Hnrnpa2b1, Mllt11, Rpl6, Ccdc86, Glipr1, Slc31a2, Tubb5, Tapbp, Ubc, H2ac11, Sass6, Tmem179b,
Zfp560, Nop56, Ankrd13c, Ints10, Dgkz, Cct3, Rrp15, Ifrd1, Phlda1, Etv3, Cdkl4, Mrpl39, Rplp0, Tfrc, Pofut1, Hspd1, Adam15, Cdc42se1, Set, B3galt6, Rps20, Cul4a, Tmem242, Mmadhc, H3c2,
Raly, Nfkbid, Casp8, Cdk14, Srsf9, Slc9a1, Tsacc, Ctbp2, Kmt2b, Rpl27a, Tmco1, Stap1, Slirp, Ostf1, Zmynd8, Tbc1d7, Aff1, Aldh7a1, Mndal, Gm10382, Spred1, Rabggtb, Bcl2a1b, Phip, Helq,
Rbm47, Tex30, Hspa8, H2bc3, Mettl6, Epc1, Pafah1b1, Anp32a, Spty2d1, Zfp91, Cnot6l, Tspoap1, Lyz2, Lcp2, Rpl11, Hexim1, Hspa5, Bola1, Bend3, Mgat2, Fbxo36, Pcid2, Rpl23a, Arhgdia, Fosl2,
Herpud1, Hmg20a, Cxcl11, Isg20, Isca1, H2ac4, Gm29094, Rps25, Hnrnpd, Oxsr1, Myo1c, Zc3h7a, Aldoa, H4c1, Rpl22, Nuf2, H1f3, Ldha, Cebpb, Sp3, Nrros, H2bc7, Parg, Rnf115, Tmem186,
Phb2, Atxn7l2, Actb, Txn2, Smg7, Apbb2, Mapk8ip2, Etv1, Pabpc1, Gm42878, Tbl1xr1, Slc25a5, Mbtps2, H2ac23, Gm5447, Stag2, Nprl3, Fam72a, Nup54, Mfsd11, Creld1, Ss18, Slc39a6, Snrnp70, Rgs2,
Hivep2, Nav2, Haspin, Satb2, Ptch1, Mdh2, Sash1, Pdia6, Tnf, Or9g20, Bbc3, Rpl18a, Vps52, Hsp90aa1, Atg101, H2az1, Sphk2, Rps17, Pan2, Lsm2, Cnih4, Dpy19l4, Arap1, Tnfaip3, Slc2a1,
Ywhah, Pik3ap1, Ift56, Myc, Galnt7, Cxcl10, Kri1, Pbx3, Sec14l1, Htr1b, Mef2c, Cyb5r1, Zfand5, Ube2j2, Gm16181, Ncf1, Slc38a2, Pmm2, Kdm3a, Hck, Slc38a1, Pbld2, Plekho1, Dusp2, Mapkbp1,
Calm1, Cdc45, Plekhm3, Ywhaz, Exoc2, Clhc1, Tlr6, B430305J03Rik, H3-3a, Nsun2, Itga4, Tti2, Ino80d, Champ1, Fxyd5, Srsf11, Eif4g2, Jak2, Bcl2l1, Tacc3, Slc39a13, Wtap, Tgif1, Tln1, Rps18,
Oard1, Traf7, Lias, Slc39a9, Hoxa1, Polr1has, Atp6v1a, H2ac18, Vmp1, Spp1, Chmp6, H2ac12, Irf2bp2, Rpl21, Jmjd1c, Mycn, Ssbp1, Stam, Ctu1, Gm13283, Rad54l2
